Organism: Homo sapiens
Source: Probes & Drugs

Targets (4):
- KDM4E (lysine demethylase 4E): biochemical pActivity 4.55
- FFP: biochemical pActivity 6.05
- HPGD (15-hydroxyprostaglandin dehydrogenase): biochemical pActivity 4.5
- ALDH1A1 (aldehyde dehydrogenase 1 family member A1): biochemical pActivity 4.55

Compound: PD228987
